dystrophin-associated glycoprotein complex
Rattus norvegicus, Gene Ontology annotations

A multiprotein complex that forms a strong mechanical link between the cytoskeleton and extracellular matrix; typical of, but not confined to, muscle cells. The complex is composed of transmembrane, cytoplasmic, and extracellular proteins, including dystrophin, sarcoglycans, dystroglycan, dystrobrevins, syntrophins, sarcospan, caveolin-3, and NO synthase.

Identifier: GO:0016010
Synonyms: DGC; dystrophin glycoprotein complex
Parent terms: is a glycoprotein complex; is a plasma membrane protein complex
Child terms with annotated genes: dystroglycan complex (7); syntrophin complex (2)
Aspect: cellular component
Evidence codes: IBA biological aspect of ancestor; IDA direct assay; IEA electronic annotation; ISO sequence orthology

Genes annotated directly (8):
- Sgca (sarcoglycan, alpha): part of, IEA
- Krt8 (keratin 8): part of, IDA PMID:15247274
- Utrn (utrophin): part of, IBA; ISO
- Sspn (sarcospan): part of, IEA
- Krt19 (keratin 19): part of, IDA PMID:15247274
- Dmd (dystrophin): part of, IDA PMID:15247274; IBA; IEA; ISO
- Cav3 (caveolin 3): part of, IEA; ISO
- Dag1 (dystroglycan 1): part of, IDA PMID:15247274; IEA; ISO

Genes annotated directly: part of, ISO (4):
- Pgm5 (phosphoglucomutase 5)
- Sgcb (sarcoglycan, beta)
- Sgce (sarcoglycan, epsilon)
- Sgcd (sarcoglycan, delta)

Genes annotated directly: part of, IBA (5):
Drp2, Sntb1, Sntb2, Snta1, Sntg2

Further genes annotated to more specific terms (3):
Sgcg, Sgcz, Sntg1
